Organism: Macaca mulatta
Source: Gene Ontology annotations
Aspect: biological process
Evidence codes: IEA electronic annotation

Genes annotated directly (3):
- F12 (coagulation factor XII): involved in, IEA
- HDAC6 (histone deacetylase 6): involved in, IEA
- CLU (clusterin): involved in, IEA

Further genes annotated to more specific terms (12):
- RNF126 (ring finger protein 126)
- STUB1 (STIP1 homology and U-box containing protein 1)
- DNAJB12 (DnaJ heat shock protein family (Hsp40) member B12)
- KLHL15 (kelch like family member 15)
- VCP (valosin containing protein)
- UFD1 (ubiquitin recognition factor in ER associated degradation 1)
- CUL3 (cullin 3)
- DERL1 (derlin 1)
- DNAJB14 (DnaJ heat shock protein family (Hsp40) member B14)
- DNAJC18 (DnaJ heat shock protein family (Hsp40) member C18)
- UBR5 (ubiquitin protein ligase E3 component n-recognin 5)
- UBR4 (ubiquitin protein ligase E3 component n-recognin 4)

GO term: response to misfolded protein
Any process that results in a change in state or activity of a cell or an organism (in terms of movement, secretion, enzyme production, gene expression, etc.) as a result of a misfolded protein stimulus.
Identifier: GO:0051788
Parent terms: is a response to topologically incorrect protein
Child terms with annotated genes: cellular response to misfolded protein (12)
